symmetric synapse
Rattus norvegicus, Gene Ontology annotations

A synapse that lacks an electron dense postsynaptic specialization. In vertebtrates, these occur primarily on dendrite shafts and neuronal cell bodies and involve persynapses containing clusters of predominantly flattened or elongated vesicles and are typically inhibitory.

Identifier: GO:0032280
Synonyms: Gray's type II synapse
Parent terms: is a neuron to neuron synapse
Child terms with annotated genes: postsynaptic specialization of symmetric synapse (4)
Aspect: cellular component
Evidence codes: IDA direct assay

Genes annotated directly (5):
- Arfgef2 (ARF guanine nucleotide exchange factor 2): located in, IDA PMID:15198677
- Chrm2 (cholinergic receptor, muscarinic 2): located in, IDA PMID:8182478
- Ntsr1 (neurotensin receptor 1): located in, IDA PMID:10818259
- Penk (proenkephalin): located in, IDA PMID:20686827
- Slc4a8 (solute carrier family 4 member 8): located in, IDA (part of brain) PMID:22102085

Further genes annotated to more specific terms (4):
Igsf9b Iqsec3 Mkln1 Septin11
